# (S)-3-amino-2-methylpropionate:2-oxoglutarate transaminase activity

Organism: Caenorhabditis elegans
Source: Gene Ontology annotations
Aspect: molecular function
Evidence codes: IEA electronic annotation

Catalysis of the reaction: (S)-3-amino-2-methylpropanoate + 2-oxoglutarate = 2-methyl-3-oxopropanoate + L-glutamate.

Genes annotated directly (1):
- gta-1 (putative 4-aminobutyrate aminotransferase, mitochondrial): enables, IEA

Identifier: GO:0047298
Synonyms: (S)-3-amino-2-methylpropionate aminotransferase activity; (S)-3-amino-2-methylpropionate transaminase activity
Parent terms: is a transaminase activity
